# nek7

Organism: Homo sapiens
Source: Harmonizome dataset GeneRIF Biological Term Annotations
Set type: biological term
Association: gene-biological term associations from literature-supported statements describing functions of genes
Measurement: association by literature curation

NIMA-related kinase 7. NIMA-related kinases share high amino acid sequence identity with the gene product of the Aspergillus nidulans 'never in mitosis A' gene, which controls initiation of mitosis.[supplied by OMIM, Jul 2002] (NCBI Entrez Gene Database, 140609)

Genes (9):
PLK4, FOXM1, NEK7, NEK6, CHEK2, AURKA, NEK9, PCM1, NSD3
